Organism: Homo sapiens
Source: Harmonizome dataset GO Molecular Function Annotations 2023
Set type: molecular function
Association: gene-molecular function associations from curated gene annotations
Measurement: association by literature curation

Genes (28):
METTL15 TFB2M SETD9 HEMK2 TRMT11 METTL5 METTL15P1 TRMT1L GNMT SETD3 ZCCHC4 KMT5A TFB1M HNMT PRMT1 SMYD2 TRMT1 DIMT1 PNMT METTL9 THUMPD3 METTL18 INMT CSKMT FDXACB1
RNMT NNMT MUC1

Gene list: N-methyltransferase activity
Catalysis of the transfer of a methyl group to the nitrogen atom of an acceptor molecule. (Gene Ontology, GO_0008170)
Link: http://amigo.geneontology.org/amigo/term/GO:0008170
